Regulator: ELF3 (E74 like ETS transcription factor 3)
Species: Homo sapiens
Database: RegNetwork

Targets (18):
- MED23 (mediator complex subunit 23)
- KRT4 (keratin 4)
- CREBBP (CREB binding lysine acetyltransferase)
- EP300 (EP300 lysine acetyltransferase)
- TIMP3 (TIMP metallopeptidase inhibitor 3)
- CLDN7 (claudin 7)
- EGFR (epidermal growth factor receptor)
- JUN (Jun proto-oncogene, AP-1 transcription factor subunit)
- EPS15 (epidermal growth factor receptor pathway substrate 15)
- SPRR3 (small proline rich protein 3)
- MYC (MYC proto-oncogene, bHLH transcription factor)
- MMP9 (matrix metallopeptidase 9)
- SPRR1A (small proline rich protein 1A)
- NFKB1 (nuclear factor kappa B subunit 1)
- TAF9 (TATA-box binding protein associated factor 9)
- SPRR2A (small proline rich protein 2A)
- SPRR1B (small proline rich protein 1B)
- PTGS2 (prostaglandin-endoperoxide synthase 2)
